Relations of Homo sapiens CRELD2 in curated interaction databases, through Pathway Commons

CRELD2 interacts with B3GALT4 (BioGRID) [PMID 33961781]; BRICD5 (BioGRID) [PMID 33961781]; BRINP2 (BioGRID) [PMID 33961781]; C8orf33 (IntAct/BioGRID) [PMID 21900206]; CALR (IntAct) [PMID 32814053]; CCN6 (IntAct/BioGRID) [PMID 26186194, 28514442, 33961781]; CDH1 (IntAct) [PMID 32814053]; CDK5 (IntAct) [PMID 21900206]; CDK5R1 (IntAct) [PMID 32814053]; CDKN1A (IntAct) [PMID 21900206]; CDKN2A (IntAct/BioGRID) [PMID 21988832]; CFC1 (BioGRID) [PMID 33961781]; CHCHD4 (BioGRID) [PMID 33961781]; CHRNA4 (IntAct/HPRD) [PMID 16238698]; CHRNB2 (IntAct/HPRD) [PMID 16238698]; CSNK2B (IntAct) [PMID 21900206]; CTSL (IntAct/BioGRID) [PMID 21900206, 34709727]; CTSS (BioGRID) [PMID 34709727]; CUL3 (BioGRID) [PMID 35563538]; DLST (IntAct) [PMID 32814053]; DNAJB11 (IntAct) [PMID 21900206]; DNAL4 (BioGRID) [PMID 33961781]; DNASE1L1 (BioGRID) [PMID 33961781]; DPP4 (BioGRID) [PMID 34709727]; DUSP15 (BioGRID) [PMID 33961781].
CRELD2 interacts with ECEL1 (BioGRID) [PMID 33961781]; EDN3 (BioGRID) [PMID 33961781]; EFNA2 (BioGRID) [PMID 33961781]; ELSPBP1 (BioGRID) [PMID 33961781]; EPHA10 (IntAct/BioGRID) [PMID 35384245]; F11 (IntAct/BioGRID) [PMID 28514442, 33961781]; F7 (IntAct/BioGRID) [PMID 28514442]; FUT8 (BioGRID) [PMID 33961781]; FZD4 (IntAct) [PMID 21900206]; GADD45A (IntAct) [PMID 21900206]; GALNS (BioGRID) [PMID 33961781]; GGH (BioGRID) [PMID 33961781]; GIP (BioGRID) [PMID 33961781]; GPIHBP1 (BioGRID) [PMID 33961781]; GSK3B (IntAct) [PMID 21900206]; HOOK3 (BioGRID) [PMID 35831314]; HOXA1 (IntAct/BioGRID) [PMID 21653829]; HSP90B1 (IntAct/BioGRID) [PMID 30021884]; HTT (IntAct) [PMID 32814053]; IDS (BioGRID) [PMID 33961781]; IGF2 (IntAct) [PMID 21900206]; IGSF5 (BioGRID) [PMID 33961781]; IL12RB1 (BioGRID) [PMID 26186194, 33961781]; IL25 (BioGRID) [PMID 33961781]; ISLR (BioGRID) [PMID 33961781].
CRELD2 interacts with LCN9 (BioGRID) [PMID 33961781]; LTB4R2 (IntAct/BioGRID) [PMID 28298427]; LY86 (BioGRID) [PMID 33961781]; LYPD4 (BioGRID) [PMID 33961781]; LYZL1 (BioGRID) [PMID 33961781]; LYZL2 (IntAct/BioGRID) [PMID 28514442, 33961781]; MAGT1 (BioGRID) [PMID 33961781]; MAPK6 (IntAct) [PMID 21900206]; MATN3 (IntAct) [PMID 23956175]; MEST (IntAct/BioGRID) [PMID 21900206]; NDUFB11 (IntAct) [PMID 21900206]; NEK7 (IntAct) [PMID 32814053]; NR1H2 (IntAct) [PMID 21900206]; PATE1 (BioGRID) [PMID 33961781]; PDGFRA (BioGRID) [PMID 33961781]; PIN1 (IntAct) [PMID 21900206]; PLA2G2A (IntAct) [PMID 21900206]; PLK1 (IntAct) [PMID 21900206]; PRG2 (BioGRID) [PMID 33961781]; RAC1 (IntAct) [PMID 21900206]; RCC1 (IntAct) [PMID 21900206]; REG1B (IntAct) [PMID 21900206]; SERPINH1 (IntAct) [PMID 21900206]; SIRPD (BioGRID) [PMID 33961781]; SLURP1 (BioGRID) [PMID 33961781].
CRELD2 interacts with SMN1 (IntAct) [PMID 21900206]; SMN2 (IntAct) [PMID 21900206]; SPRED1 (IntAct) [PMID 32814053]; SRGN (IntAct) [PMID 21900206]; SSU72 (BioGRID) [PMID 35831314]; ST14 (BioGRID) [PMID 33961781]; SUV39H1 (IntAct/BioGRID) [PMID 23455924]; TAC1 (IntAct) [PMID 21900206]; TAFA2 (BioGRID) [PMID 33961781]; TAFAZZIN (BioGRID) [PMID 33961781]; TGOLN2 (BioGRID) [PMID 35696571]; TK1 (IntAct) [PMID 21900206]; TMEM106B (BioGRID) [PMID 33545068]; TMPRSS4 (BioGRID) [PMID 34709727]; TOR3A (BioGRID) [PMID 33961781]; TRIM67 (BioGRID) [PMID 36215168]; TSHR (BioGRID) [PMID 33961781]; TTR (IntAct) [PMID 21900206]; WNT10A (BioGRID) [PMID 33961781]; WNT4 (BioGRID) [PMID 26186194, 33961781]; WNT7A (IntAct/BioGRID) [PMID 28514442, 33961781]; ZFP41 (BioGRID) [PMID 26186194, 33961781]; ZPBP2 (BioGRID) [PMID 26186194]; ZRANB1 (BioGRID) [PMID 35944360].